# spicule neuron(WBbt:0005831)

Organism: Caenorhabditis elegans
Source: WormEnrichr library Anatomic Associations WormBase 2018
Set type: genes associated with an anatomical structure

Genes (14):
gpa-1, gar-3, flp-3, unc-103, R01E6.5, unc-17, unc-63, cho-1, lin-29, lgc-35, unc-7, unc-38, top-1, flp-21
